GO term: RNA folding
Species: Homo sapiens
Database: Gene Ontology annotations
Description: The process of assisting in the covalent and noncovalent assembly of single or multimeric RNAs into the correct tertiary structure.
Identifier: GO:0034337
Parent terms: is a cellular process
Aspect: biological process
Evidence codes: IDA direct assay; IEA electronic annotation

Genes annotated directly (1):
- WRAP53 (WD repeat containing antisense to TP53): involved in, IDA PMID:29804836

Genes annotated directly: involved in, IEA (5):
- ERAL1 (Era like 12S mitochondrial rRNA chaperone 1)
- IMP4 (IMP U3 small nucleolar ribonucleoprotein 4)
- MCAT (malonyl-CoA-acyl carrier protein transacylase)
- MTERF4 (mitochondrial transcription termination factor 4)
- NOA1 (nitric oxide associated 1)
